PMC5940637-41375 2018 43 MOESM2 ESM.xlsx-Table 9-Table S9 Haloplex HS Targeted Gene Panel Used For Somatic Non-Synonymous Variant Validation MAP3K14
Homo sapiens, Enrichr library Rummagene kinases

Study: PMC5940637
Set type: gene sets mined from supplementary tables of open-access papers
Resource: https://rummagene.com/

Genes (152):
CD74, RB1, ATP6V1B2, PAX5, HDAC7, PLCB1, TP53, APC, MTOR, ITPKB, BTG2, MYD88, ATRX, FAT4, NOTCH3, IRF8, BTG1, CD79B, H1-3, BCL6, NFKBIE, EPHA7, ETV1, ATP6V1F, ARID1B,
H3C13, PRKCB, H3C2, HVCN1, MCL1, TAF1L, H3C15, NOTCH2, MAP2K1, H3C14, PIK3R1, ATM, KDM2B, EP300, LRRN3, CD79A, TET2, H2AC8, BCOR, ATP10A, TBL1XR1, NOTCH4, CARD11, SMARCA4, EEF1A1P5,
ARID1A, H1-2, TCF3, CD70, FOXO1, ARHGEF1, PIK3C2G, ZMYM3, DTX1, LYN, SOCS1, VMA21, H2BC11, MEF2B, CD83, CD274, ATP13A4, CREBBP, GNA12, IKZF3, H2BC13, TLR2, REL, PRDM1, H2AC4,
STAT6, GNAI2, TNFAIP3, BRD4, S1PR2, KMT2A, SMARCB1, CDC50A, DUSP2, GNA13, H1-5, ATP6V0A1, PIK3CD, XPO1, CCND3, ID3, POU2AF1, FOXP1, TMSB4X, H2BC5, PCLO, PIM1, H1-4, ATP6V1A, LYST,
ACTB, IRF4, ATP6V0C, CD22, ETS1, MEF2C, BCL7A, NFKBIZ, NFKBIA, PTEN, PTPN6, SPEN, CDKN2B, EZH2, POU2F2, KLHL6, SYK, KMT2D, BORCS8-MEF2B, SETD2, MALT1, FAT2, STAT3, RHOH, TAF1,
FBXW7, ATP6V0D1, ETV6, BCL10, EEF1A1, ATP6AP2, CDKN2A, ZFHX3, FAS, UBE2A, CIITA, KLHL14, NOTCH1, MPEG1, B2M, FBXO11, RRAGC, TRAF3, CXCR4, BCR, TNFRSF14, KMT2C, SGK1, CD36, ATP6AP1,
BCL2, SLC22A16
